# EBF4 (EBF transcription factor 4)

Organism: Homo sapiens
Source: ChEA3 tissue library, fibroblast
Content: genes co-expressed with the factor in samples of this tissue

Co-expressed genes (300):
ZNF853 DCHS1 CPZ PTPRU MEIS3 SBNO2 PTK7 HLA-E CEBPB ARHGEF25 C1R AEBP1 MAN2B1 MLLT6 EVL OGFR DAB2IP SHC2 NLGN2 PFKFB3 STAT5B SNRNP70 FAM20C ADGRA2 NOP53
ITM2C VASH1 CHMP4B TPCN1 CHST15 ADCY3 APP GAA CLSTN3 BOC RAB11FIP3 KIFC2 ZSWIM4 TP53I11 H1-10 PPP1R9B BAHCC1 LTBP4 TMEM259 HLA-C EMILIN1 TSPAN9 OSBPL5 FBLN1 TEAD3
PKD1P1 ZNF865 SRC PDGFRB SH3GLB2 HLA-A DENND2B CNTNAP1 NFKB2 SERPING1 SEPTIN5 SDK1 SIPA1 CSNK1G2 ARHGEF1 REPIN1 OSBP UPF1 USF2 MIB2 STAT3 COL15A1 ZNF358 COL16A1 KIF26B
COL6A2 LEMD2 SLC39A7 DAAM2 RAI1 MTA1 EVC ERAP1 CTSF ANGPTL2 MYO15B PPP1R12C NUCB1 ZNF316 KDM6B CHD3 TBKBP1 MEGF8 MRC2 FMOD RAB3IL1 PRKCSH INO80E SEPTIN8 STRN4
SLC12A7 MAPKAPK2 STAT5A TNS3 PFKL TNRC18 STX5 LONP1 SLC6A6 DLG4 IGF2 ZSWIM8 FBRS EEF2 TNIP1 CYS1 CNOT3 UBALD1 ARHGEF11 SOD3 EFNB3 KIFC3 CNOT12 SYMPK OLFM2
TMEM240 MLLT1 SYDE1 GSDMD ADCY6 UBXN6 GDI1 RP11-32B5.5 DAPK3 GRK2 GRIA1 TLE5 RPS2P5 HELZ2 STK11 CLCN7 HLA-B CEBPD COL18A1 WDTC1 APH1A HES4 ANAPC2 CTDSP1 HDAC1
LLGL1 CMTR1 CTB-50L17.10 EGFL6 SECTM1 ARID5A GNAS HOXA11 UBE2Q1 IQSEC1 LRP5 PBX2 RUSF1 MXRA5 CPXM2 KDM4B OBSL1 TYK2 HNRNPUL2-BSCL2 ZFAND3 ZNF703 RING1 ELL TAB1 FBXL7
ARFGAP1 ATXN7L3 BAG6 H6PD PCED1A PTOV1 PLCG1 MPND GAS1 SLC2A4RG TTYH3 FBLN2 RABL6 DGCR2 RXRB TAOK2 FOXO4 MBTPS1 PHC2 CEBPA EGR3 SULF2 SF3A2 ATF3 CLIP2
PTH1R PLXNB2 DNM1 KMT2B ZNF512B ZBED1 PPP6R2 PALM2AKAP2 LDB1 LSM14B C1RL CD81 SCYL1 INTS15 BMP1 MASP1 BTBD2 CSNK1D AP2A2 MGRN1 SDF4 PI4KA FKBP10 GRINA CPSF1
PPP6R1 ATP2A2 SLC38A10 SREBF2 ABCA2 PLXNA1 C11orf96 GNL1 AGRN LRP1 IP6K1 ADAMTS2 BCAR1 SSC5D PLEKHM2 GRID1 LTBP3 KLHL29 TOMM22P3 CTDSP2 SUPT6H ABL1 SEC16A RP11-958N24.1 GOLGA8A
UNC5B SCAF1 LENG8 PODN OTUD5 ZNF282 RNF40 SH2B1 ATXN2L SLC4A2 ABR SIX5 FOXP4 PRR14 C1S ORMDL3 CIC ABTB1 DPPA2P1 TBC1D10B TRAF7 TSPAN11 SGSM3 U2AF2 XAB2
HLA-F GRAMD4 SHISA8 MED14P1 EXOC7 LY6E BAHD1 EML3 SLC35E2B SELENON USP20 ZC3H7B ADAM33 PAICSP3 TBC1D9B MGAT1 IGFBP4 ULK1 UNC93B1 HMX1 PEX5 DOCK6 MINK1 GGT7 EHD3
